Organism: Mus musculus
Source: SMPDB, Enrichment Map gene sets
Note: members projected from human orthologs

Genes (40):
- Abcc8 (ATP-binding cassette, sub-family C member 8)
- Abcc9 (ATP-binding cassette, sub-family C member 9)
- Adrb1 (adrenergic receptor, beta 1)
- Atp1a1 (ATPase, Na+/K+ transporting, alpha 1 polypeptide)
- Atp1a2 (ATPase, Na+/K+ transporting, alpha 2 polypeptide)
- Atp1a3 (ATPase, Na+/K+ transporting, alpha 3 polypeptide)
- Atp1b1 (ATPase, Na+/K+ transporting, beta 1 polypeptide)
- Atp1b2 (ATPase, Na+/K+ transporting, beta 2 polypeptide)
- Atp1b3 (ATPase, Na+/K+ transporting, beta 3 polypeptide)
- Atp2a2 (ATPase, Ca++ transporting, cardiac muscle, slow twitch 2)
- Cacna1c (calcium channel, voltage-dependent, L type, alpha 1C subunit)
- Cacna1g (calcium channel, voltage-dependent, T type, alpha 1G subunit)
- Cacna1h (calcium channel, voltage-dependent, T type, alpha 1H subunit)
- Cacna2d2 (calcium channel, voltage-dependent, alpha 2/delta subunit 2)
- Cacnb1 (calcium channel, voltage-dependent, beta 1 subunit)
- Chrm2 (cholinergic receptor, muscarinic 2, cardiac)
- Dlg1 (discs large MAGUK scaffold protein 1)
- Hcn4 (hyperpolarization-activated, cyclic nucleotide-gated K+ 4)
- Kcna5 (potassium voltage-gated channel, shaker-related subfamily, member 5)
- Kcnd3 (potassium voltage-gated channel, Shal-related family, member 3)
- Kcne1 (potassium voltage-gated channel, Isk-related subfamily, member 1)
- Kcne2 (potassium voltage-gated channel, Isk-related subfamily, gene 2)
- Kcnh2 (potassium voltage-gated channel, subfamily H (eag-related), member 2)
- Kcnj11 (potassium inwardly rectifying channel, subfamily J, member 11)
- Kcnj2 (potassium inwardly-rectifying channel, subfamily J, member 2)
- Kcnj3 (potassium inwardly-rectifying channel, subfamily J, member 3)
- Kcnj4 (potassium inwardly-rectifying channel, subfamily J, member 4)
- Kcnj5 (potassium inwardly-rectifying channel, subfamily J, member 5)
- Kcnj8 (potassium inwardly-rectifying channel, subfamily J, member 8)
- Kcnk1 (potassium channel, subfamily K, member 1)
- Kcnq1 (potassium voltage-gated channel, subfamily Q, member 1)
- Prkaca (protein kinase, cAMP dependent, catalytic, alpha)
- Prkar1a (protein kinase, cAMP dependent regulatory, type I, alpha)
- Ryr2 (ryanodine receptor 2, cardiac)
- Scn5a (sodium channel, voltage-gated, type V, alpha)
- Slc8a1 (solute carrier family 8 (sodium/calcium exchanger), member 1)
- Snta1 (syntrophin, acidic 1)
- Sntb1 (syntrophin, basic 1)
- Sntb2 (syntrophin, basic 2)
- Tpm2 (tropomyosin 2, beta)

Pathway: Esmolol Action Pathway
Identifier: SMP0000301
